# Penbutolol Action Pathway

Organism: Rattus norvegicus
Source: SMPDB, Enrichment Map gene sets
Note: members projected from human orthologs

Genes (39):
Abcc8, Abcc9, Adrb1, Atp1a1, Atp1a2, Atp1a3, Atp1a4, Atp1b1, Atp1b2, Atp1b3, Atp2a2, Cacna1c, Cacna1g, Cacna1h, Cacna2d2, Cacnb1, Chrm2, Dlg1, Fxyd2, Hcn4, Kcna5, Kcnd3, Kcne1, Kcne2, Kcnh2,
Kcnj11, Kcnj2, Kcnj3, Kcnj4, Kcnj5, Kcnj8, Kcnk1, Kcnq1, Prkaca, Scn5a, Slc8a1, Snta1, Sntb1, Tpm2

Identifier: SMP0000305
